Disease: Frontotemporal Dementia With Motor Neuron Disease
Species: Homo sapiens
Database: DisGeNET, all sources
UMLS: C3888102
Class: Disease or Syndrome

Score 0.3 or more (8):
C9orf72 SQSTM1 CHCHD10 TBK1 FUS VCP TARDBP CHMP2B

Score below 0.1, mostly text-mined (5):
IGFALS, SOD1, SNCA, SIGMAR1, UBQLN2
